Gene set: PMC4430309-pone.0126622.s006.xlsx-TF-None-24H-UP Genes
Species: Homo sapiens
Database: Enrichr library Rummagene signatures
Study: PMC4430309
Set type: gene sets mined from supplementary tables of open-access papers
Resource: https://rummagene.com/

Labelled up (278):
AATF, ABCC8, ACACB, ACADM, ACADSB, ACE, ACMSD, ACP3, ADM, AGT, AKR1C1, AKR1C2, AKR1C3, AKR1C4, AKR7A2, AKR7A3, AKR7L, ANGPTL4, ANPEP, AQP1, AR, ASNS, ATF4, B4GALT5, BAG3,
BCAT1, BCKDHA, BCL3, BIRC3, BMP4, BRCA1, C1QTNF3, CARS1, CASP3, CBS, CCL18, CCL20, CCL3, CCL3L1, CCL3L3, CCL4, CCL4L1, CCL4L2, CCL7, CCNA2, CCNE1, CD14, CD44, CD55, CD68,
CD72, CDC45, CDC6, CDKN1A, CHEK1, CHI3L1, CHRNB1, CKS1B, CLDN1, CLU, CNR1, COL6A1, COL6A3, CRYZ, CSF1, CSF2RB, CSF3R, CSRP2, CTF1, CTSD, CXCL1, CXCL10, CXCL12, CXCL2, CXCL3,
CYP1A1, CYP1B1, CYP2E1, DDC, DES, DLL1, DPP4, DUSP4, E2F1, EBI3, EDN3, EGFR, EHHADH, ELF3, EMP1, ENC1, EPHA2, ESR1, EXO1, FA2H, FABP3, FAH, FBLIM1, FBP1, FCER2,
FGA, FGB, FGL2, FMO1, FOLH1, FOLH1B, FOSL1, G6PC1, GADD45B, GAMT, GC, GCGR, GCLC, GCLM, GCM1, GDF15, GPRC5A, GPX2, GRPR, GSTT2, GSTT2B, HBEGF, HK2, HMOX1, HNF4A,
HSD11B1, HSD17B1, HSP90AA1, HSP90AA4P, HSPB1, ICAM1, ID4, IGFBP5, IL12RB1, IL1R1, IL1RN, IL24, IL6, INHBA, INHBB, IRF1, ISG20, ITGA5, ITGAM, JUNB, KHK, KLF5, KRT14, KRT16, KRT17,
LAMB3, LAMC2, LDLR, LGALS1, LGALS3, LITAF, LMO1, LOX, MACROD1, MAP3K6, MCM2, MCM3, MCM5, MCM6, MME, MMP3, MMP7, MMP8, MSR1, MTAP, MYBL1, MYBL2, MYH9, NOP56, NPM1,
NPY, NQO1, NQO2, NR1H4, NRARP, NRAS, NT5E, NUCLEOLIN, OAT, PANK1, PAPSS2, PCCA, PCK1, PCNA, PCSK6, PDE4C, PDGFC, PDK4, PF4, PF4V1, PHLDA1, PINK1, PKLR, PKP1, PLA2G2A,
PLAUR, PLK4, POLA2, POLD1, POLD2, POLE2, PPARA, PPARGC1A, PPP1R15A, PRG4, PRLR, PROC, PRODH2, PSMB8, PTH1R, PTX3, PYCR1, RAD51, RAN, RANBP1, RARRES1, RCN1, RETN, RGN, RGS16,
RPL6, RPS12, RPS15A, RUNX1, S100A10, S100A6, S100A9, SDC1, SEMA3C, SERPINE1, SERPINF2, SIM2, SLC1A5, SLC22A2, SLC22A5, SLC22A8, SLC2A4, SLC39A8, SLC5A1, SLC9A3, SOCS3, SRM, SRR, SYN1, TAGLN,
TF, TFF3, TFPI2, TGFA, TGFB2, TGFBI, TGM1, THRB, TIAM1, TIMP1, TNFRSF11B, TPM1, TRPV6, TST, TTC9, TXNRD1, UGCG, UGT2B10, UGT2B11, UGT2B15, UGT2B17, UGT2B28, UGT2B4, UGT2B7, UHRF1,
UPP1, VIM, YBX3
